Term: stromal cell
Species: Homo sapiens
Database: TISSUES (Jensen lab), knowledge channel; confidence from 1 to 5
Description: Connective tissue cells of an organ found in the loose connective tissue. These are most often associated with the uterine mucosa and the ovary as well as the hematopoietic system and elsewhere.
Identifier: BTO:0002064
Parent terms: part of connective tissue
Child terms with annotated genes: bone marrow stromal cell (9)
Aspect: BrendaTissueOBO

Genes annotated directly: confidence 4, UniProtKB-RC (9):
- HMGN5 (high mobility group nucleosome binding domain 5)
- IL15RA (interleukin 15 receptor subunit alpha)
- CST9 (cystatin 9)
- ZFYVE1 (zinc finger FYVE-type containing 1)
- TXNRD1 (thioredoxin reductase 1)
- CAMK2N1 (calcium/calmodulin dependent protein kinase II inhibitor 1)
- CHD9 (chromodomain helicase DNA binding protein 9)
- ADSS1 (adenylosuccinate synthase 1)
- KIF18A (kinesin family member 18A)
